# actin monomer binding (GO:0003785)

Organism: Caenorhabditis elegans
Source: WormEnrichr library Coexpression Predicted GO Molecular Function 2018
Set type: genes predicted for the term from their co-expression with genes already linked to it

Genes (110):
- aakb-1 (5'-AMP-activated protein kinase subunit beta-1)
- abts-4 (Anion exchange protein)
- acn-1 (Inactive angiotensin-converting enzyme-related protein)
- agxt-1 (Alanine--glyoxylate aminotransferase)
- anmt-2 (Nicotinamide N-methyltransferase)
- anmt-3 (Nicotinamide N-methyltransferase-like)
- asd-2 (K Homology domain-containing protein;RNA-binding protein asd-2)
- asg-2 (putative ATP synthase subunit g 2, mitochondrial)
- atf-2 (Transcription factor atf-2)
- atf-4 (Transcription factor atf-4 homolog)
- atgp-1 (Aamy domain-containing protein;alpha-glucosidase)
- blmp-1 (B lymphocyte-induced maturation protein 1 homolog)
- bre-1 (GDP-mannose 4,6 dehydratase 1)
- bus-17 (Hexosyltransferase)
- C05C8.7 (mannose-6-phosphate isomerase)
- cal-1 (Calmodulin-like protein;EF-hand domain-containing protein)
- cal-2 (EF-hand domain-containing protein)
- cas-1 (Adenylyl cyclase-associated protein;C-CAP/cofactor C-like domain-containing protein)
- ceeh-1 (Epoxide hydrolase 1)
- ceh-22 (Homeobox domain-containing protein;Homeobox protein ceh-22)
- ceh-34 (Homeobox protein ceh-34)
- cest-17 (Carboxylic ester hydrolase)
- cex-2 (Calexcitin-2)
- chw-1 (CHp/Wrch Rho-like protein homolog)
- cka-2 (Choline kinase A2)
- clhm-1 (Calcium homeostasis modulator protein)
- cri-2 (Putative metalloproteinase inhibitor tag-225)
- crp-1 (Cdc-42 Related Protein)
- dhs-21 (L-xylulose reductase)
- dlc-2 (putative dynein light chain 2, cytoplasmic)
- dlc-3 (Dynein light chain)
- dma-1 (LRRCT domain-containing protein)
- dyf-18 (Protein kinase domain-containing protein)
- efn-2 (Ephrin RBD domain-containing protein)
- egl-44 (TEA domain-containing protein;Transcription enhancer factor-like protein egl-44)
- elp-1 (Echinoderm microtubule-associated protein-like elp-1;HELP domain-containing protein)
- elt-3 (Transcription factor elt-3)
- erd-2.1 (ER lumen protein-retaining receptor erd-2.1)
- exc-7 (RRM domain-containing protein)
- F11E6.8 (Protein kinase domain-containing protein;Serine-threonine/tyrosine-protein kinase catalytic domain-containing protein)
- F13D11.4 (NAD-dependent epimerase/dehydratase domain-containing protein)
- F26E4.3 (putative peptidase C1-like protein F26E4.3)
- F41E7.2 (Cation/H+ exchanger transmembrane domain-containing protein)
- F43B10.1 (EF-hand domain-containing protein)
- F48F7.3 (Hexosyltransferase)
- F49C12.12 (DUF1648 domain-containing protein;Ribonuclease kappa)
- fax-1 (Nuclear hormone receptor family member fax-1)
- gid-2 (RING-Gid-type domain-containing protein)
- his-35 (Histone H2A)
- his-41 (putative histone H2B 3)
- his-71 (Histone H3.3 type 1)
- hlh-15 (Helix-loop-helix protein 15)
- inx-12 (Innexin-12)
- inx-13 (Innexin)
- inx-15 (Innexin)
- inx-17 (Innexin-17)
- inx-5 (Innexin-5)
- jun-1 (BZIP domain-containing protein;Transcription factor jun-1)
- K02G10.5 (Solute carrier organic anion transporter family member)
- kgb-1 (GLH-binding kinase 1)
- lgc-27 (Neurotransmitter-gated ion-channel ligand-binding domain-containing protein)
- lin-1 (ETS domain-containing protein)
- mab-5 (Homeobox protein mab-5)
- mev-1 (Succinate dehydrogenase cytochrome b560 subunit, mitochondrial)
- mps-2 (MiRP K channel accessory Subunit)
- ndx-8 (Peroxisomal coenzyme A diphosphatase ndx-8)
- nex-1 (Annexin)
- nex-2 (Annexin)
- nhr-43 (Nuclear hormone receptor family member nhr-43)
- nsy-4 (Clc-like protein)
- pat-10 (EF-hand domain-containing protein)
- pat-4 (Integrin-linked protein kinase homolog pat-4)
- peb-1 (FLYWCH-type zinc finger-containing protein peb-1)
- pfn-2 (Profilin-2)
- pfut-1 (GDP-fucose protein O-fucosyltransferase 1)
- plpr-1 (Phosphatidic acid phosphatase type 2/haloperoxidase domain-containing protein)
- pmk-3 (Mitogen-activated protein kinase pmk-3;mitogen-activated protein kinase)
- pyp-1 (Inorganic pyrophosphatase 1)
- qdpr-1 (Dihydropteridine reductase)
- R07E4.3 (Cytochrome b-c1 complex subunit 8)
- rab-19 (Ras-related protein Rab-43)
- sdhd-1 (Putative succinate dehydrogenase)
- sec-61.B (Protein transport protein Sec61 subunit beta)
- sec-61.G (Protein transport protein Sec61 subunit gamma)
- set-30 (MYND-type domain-containing protein)
- sfrp-1 (NTR domain-containing protein;Secreted frizzled-related protein 1;Secreted frizzled-related protein 5-like)
- snf-1 (Sodium: Neurotransmitter symporter Family)
- soc-2 (Leucine-rich repeat protein soc-2)
- strm-1 (Sterol 4-C-methyltransferase strm-1)
- sulp-3 (Sulfate permease family protein 3)
- sup-12 (RRM domain-containing protein)
- syd-9 (Zinc finger protein syd-9)
- sym-2 (RNA-binding protein sym-2;RRM domain-containing protein)
- T04G9.4 (L-aminoadipate-semialdehyde dehydrogenase-phosphopantetheinyl transferase)
- T09F5.1 (Hexosyltransferase)
- tli-1 (CUE domain-containing protein)
- tmc-2 (TMC domain-containing protein;Transmembrane channel-like protein 2)
- tnt-3 (TropoNin T;Troponin T)
- tsp-14 (Tetraspanin-14)
- ttyh-1 (Protein tweety homolog 1)
- ugt-50 (Putative UDP-glucuronosyltransferase ugt-50;UDP-glucuronosyltransferase;glucuronosyltransferase)
- ugt-57 (glucuronosyltransferase)
- unc-115 (Actin-binding lim zn-finger protein limatin involved in axon guidance)
- unc-3 (Transcription factor unc-3)
- unc-78 (Actin-interacting protein 1)
- unc-98 (Zinc finger protein unc-98)
- vha-9 (putative V-type proton ATPase subunit F)
- W05B10.4 (Ras-associating domain-containing protein)
- yap-1 (Yes-associated protein homolog 1)
- zipt-13 (Zrt (ZRT), Irt- (IRT-) like Protein Transporter)
